# apoptotic mitochondrial changes

Organism: Gallus gallus
Source: Gene Ontology annotations
Aspect: biological process
Evidence codes: IBA biological aspect of ancestor; IEA electronic annotation

The morphological and physiological alterations undergone by mitochondria during apoptosis.

Genes annotated directly (3):
- HSPD1 (heat shock protein family D (Hsp60) member 1): involved in, IBA
- BID (BH3 interacting domain death agonist): involved in, IEA; IBA
- AIFM2 (apoptosis inducing factor, mitochondria associated 2): involved in, IBA

Further genes annotated to more specific terms (24):
A0A8V0ZC85, ACAA2, ATF2, ATG3, BAK1, BCL2, BCL2L1, BCL2L10, BLOC1S2, BNIP3, BOK, DNM1L, ERBB4, GGCT, MCL1, NAIF1, PMAIP1, PTPMT1, RHOT1, RHOT2, SFN, THEM4, VDAC2, VPS35

Identifier: GO:0008637
Parent terms: is a mitochondrion organization; part of apoptotic process
Child terms with annotated genes: release of cytochrome c from mitochondria (11); mitochondrial fragmentation involved in apoptotic process (6); regulation of mitochondrial membrane permeability involved in apoptotic process (9)
